Set: PMC4809369 F2
Species: Homo sapiens
Database: Enrichr library PFOCR Pathways 2023
Study: PMC4809369
Set type: genes read from a pathway figure of a published paper
Resource: https://pfocr.wikipathways.org/

Genes (9):
GRB2, GBX2, TBX3, SOCS3, TYR, STAT3, LIF, NANOG, SOX2
